# GOBP_COLLAGEN_ACTIVATED_TYROSINE_KINASE_RECEPTOR_SIGNALING_PATHWAY

Organism: Mus musculus
Source: MSigDB 2026.2.Mm, GO biological process

collagen-activated tyrosine kinase receptor signaling pathway

Members (12):
- Col1a1 (collagen, type I, alpha 1)
- Col4a1 (collagen, type IV, alpha 1)
- Col4a2 (collagen, type IV, alpha 2)
- Col4a3 (collagen, type IV, alpha 3)
- Col4a5 (collagen, type IV, alpha 5)
- Col4a6 (collagen, type IV, alpha 6)
- Ddr1 (discoidin domain receptor family, member 1)
- Ddr2 (discoidin domain receptor family, member 2)
- Gp6 (glycoprotein 6 platelet)
- Syk (spleen tyrosine kinase)
- Tspan9 (tetraspanin 9)
- Ubash3b (ubiquitin associated and SH3 domain containing, B)

Exact source: GO:0038063
